Organism: Rattus norvegicus
Source: Alliance of Genome Resources disease annotations
Evidence codes: IEA electronic annotation

Associated genes (1):
- Opn1mw (opsin 1, medium wave sensitive): implicated via orthology, IEA based on OPN1MW (Hsa)

Disease: red-green color blindness
Identifier: DOID:13909
Synonyms: CBD; DCB; deutan colorblindness; deutan defect; DEUTERANOMALY; deuteranopia
Parent terms: is a color blindness
